Organism: Rattus norvegicus
Source: Rat Genome Database disease ontology annotations
Evidence codes: ISO sequence orthology

Genes annotated directly (1):
- Sec23b (SEC23 B, COPII component): ISO from OMIM; ISO from ClinVar PMID:16199547

Disease: congenital dyserythropoietic anemia type II
A congenital dyserythropoietic anemia characterized by mild to severe anemia, bi- and multinucleated erythroblasts in bone marrow, jaundice and splenomegaly and may lead to liver iron overload and gallstones that has material basis in homozygous or compound heterozygous mutation in the SEC23B gene on chromosome 20p11.23.
Identifier: DOID:0111401
Synonyms: CDA II; CDAN2; CDA type 2; CDA type II; congenital dyserythropoietic anaemia type 2; congenital dyserythropoietic anaemia type II
Parent terms: is a autosomal recessive disease; is a congenital dyserythropoietic anemia
